negative regulation of adenylate cyclase activity
Homo sapiens, Harmonizome dataset GO Biological Process Annotations 2025

Any process that stops, prevents, or reduces the frequency, rate or extent of adenylate cyclase activity. (Gene Ontology, GO_0007194)

Link: http://amigo.geneontology.org/amigo/term/GO:0007194
Set type: biological process
Association: gene-biological process associations from curated gene annotations
Measurement: association by literature curation

Genes (12):
- GALR1 (galanin receptor 1)
- AKAP5 (A-kinase anchoring protein 5)
- GRM3 (glutamate metabotropic receptor 3)
- CCR2 (C-C motif chemokine receptor 2)
- GNAI3 (G protein subunit alpha i3)
- LTB4R2 (leukotriene B4 receptor 2)
- GNAI2 (G protein subunit alpha i2)
- GRM2 (glutamate metabotropic receptor 2)
- ADGRV1 (adhesion G protein-coupled receptor V1)
- DRD2 (dopamine receptor D2)
- GABBR2 (gamma-aminobutyric acid type B receptor subunit 2)
- EDNRB (endothelin receptor type B)
